negative regulation of monocyte chemotactic protein-1 production
Macaca mulatta, Gene Ontology annotations

Any process that stops, prevents, or reduces the frequency, rate, or extent of production of monocyte chemotactic protein-1.

Identifier: GO:0071638
Synonyms: negative regulation of CCL2 production; negative regulation of MCP-1 production
Parent terms: is a negative regulation of chemokine production; is a regulation of monocyte chemotactic protein-1 production
Regulates: negatively regulates monocyte chemotactic protein-1 production
Aspect: biological process
Evidence codes: IEA electronic annotation; ISS sequence or structural similarity

Genes annotated directly (1):
- APOD (apolipoprotein D): involved in, IEA; ISS

Genes annotated directly: involved in, IEA (4):
- C1QTNF3 (C1q and TNF related 3)
- GSTP1 (glutathione S-transferase pi 1)
- NR1H4 (nuclear receptor subfamily 1 group H member 4)
- SOCS5 (suppressor of cytokine signaling 5)
